# PMC10319845-mmc5.xlsx-231 EZH2 Pos siRA siRB-EZH2 siRelA Down

Organism: Homo sapiens
Source: Enrichr library Rummagene signatures
Set type: gene sets mined from supplementary tables of open-access papers
Resource: https://rummagene.com/

Labelled down (165):
TMEM41A, TSPAN9, HIF1A, NUDT19, GRPEL1, SMAP1, PPIA, SAMD4A, SPAG1, CDC37, ODC1, SERPINB9, NCS1, ZFAND5, RAI14, FICD, ERN1, EHD1, MTX3, YOD1, EPOP, FADS3, BOD1, GJB2, PFKFB3,
CPSF7, SUSD5, CCN2, HADH, PDXK, CD83, PPTC7, HBEGF, PLAUR, YRDC, NPM3, GMEB2, PLA2G12A, EIF3J, WWC2, PRKAR2A, USP14, NCLN, FBXO32, SENP5, MYO19, SDC4, GFPT2, NOC2L, NCKAP1,
PPP1R2, SLC25A33, TUBB6, HYCC1, PLXNB2, ASB1, PPP1R2P1, PSAT1, NET1, ATF4, SEPHS1, CD55, CCN1, NOG, FOXK2, FAM241A, RPL6, BZW1, TCF3, JAG1, PHLDA2, MAPKAPK3, APIP, NXN, VEGFA,
EIF1, SRF, ARFRP1, PPP1R2B, MAFF, RAPGEF1, PAFAH1B2, NOTCH1, PRKAG2, VPS4A, GJA3, ISOC1, GLUD2, FKBP4, ANKRD33B, FZD1, MPHOSPH6, MFN1, ILDR2, TMEM64, CNIH1, TRIM6, PDXDC2P, ZC3H7B, PTBP1,
ADRM1, PCGF5, BNIP3, CLPTM1L, RND3, TMEM158, BASP1, PLAU, IL11, TRA2B, UHMK1, GLUD1, SYNGR2, CSK, PIM3, SCCPDH, SLC35F5, SETD7, B3GNT5, SPNS2, CDK19, CHIC2, TRAF1, EFHD2, ANKRD27,
NFKBIE, PDXDC1, ADPGK, G0S2, BOD1L2, TNFAIP2, KCMF1, CCND1, MCL1, KIF5B, CLCN7, PLEKHM1, MEX3D, MCFD2, NFATC2, H3-5, PDLIM2, ALG9, IGFBP3, CCDC137, PIM1, RRBP1, PDE8A, B3GALNT1, TBC1D9,
DHCR7, NFKB2, NFKBIA, LBH, TIMCC, CLOCK, DCAF7, ELL2, PARP1, NXT1, AATF, MRGBP, PTPRF, ADM, H3-3A

Study: PMC10319845
